COPS5 (Homo sapiens): relations recorded in curated interaction databases (part 2 of 2)

COPS5 interacts with MACROH2A1 (BioGRID) [PMID 35831314]; MAFB (BioGRID) [PMID 31822558]; MAGED2 (IntAct/BioGRID) [PMID 21145461]; MALT1 (IntAct/BioGRID) [PMID 19444310]; MAP2K2 (IntAct/BioGRID) [PMID 18230642, 18624398, 20936779]; MAP3K11 (IntAct/BioGRID) [PMID 20936779]; MAP3K3 (IntAct/BioGRID) [PMID 20936779]; MAP3K7 (IntAct/BioGRID) [PMID 20936779]; MAP4K1 (IntAct/BioGRID) [PMID 21145461]; MAP4K3 (IntAct/BioGRID) [PMID 20936779]; MAP4K5 (IntAct/BioGRID) [PMID 20936779]; MAPK14 (IntAct/BioGRID) [PMID 18230642, 18624398]; MAPK3 (BioGRID) [PMID 31950832]; MAPKAPK2 (IntAct/BioGRID) [PMID 21145461]; MAPRE1 (BioGRID) [PMID 17350042, 31950832]; MAPT (IntAct) [PMID 31413325, 35063084]; MARCKS (BioGRID) [PMID 31950832]; MAT2A (IntAct/BioGRID) [PMID 21145461, 31950832]; MATR3 (IntAct/BioGRID) [PMID 21145461]; MAX (IntAct/BioGRID) [PMID 20936779]; MCM3 (IntAct/BioGRID) [PMID 21145461]; MCM4 (BioGRID) [PMID 31950832]; MCM6 (BioGRID) [PMID 31950832]; MCM7 (IntAct/BioGRID) [PMID 21145461]; MDC1 (BioGRID) [PMID 22990118].
COPS5 interacts with MDH2 (IntAct/BioGRID) [PMID 21145461]; MDM2 (BioGRID/HPRD) [PMID 17879958]; MEF2C (IntAct/BioGRID) [PMID 20936779]; MEF2D (IntAct/BioGRID) [PMID 20936779]; MGST3 (BioGRID) [PMID 31950832]; MICU2 (IntAct/BioGRID) [PMID 21145461]; MIF (IntAct/BioGRID/HPRD) [PMID 11089976, 15757663, 26352431]; MINDY3 (IntAct/BioGRID) [PMID 21499297]; MLEC (BioGRID) [PMID 31950832]; MMS19 (BioGRID) [PMID 31950832]; MNX1 (IntAct/BioGRID) [PMID 21145461]; MORC3 (IntAct) [PMID 35914814]; MOV10 (IntAct/BioGRID) [PMID 21145461]; MPDU1 (BioGRID) [PMID 31950832]; MPDZ (IntAct) [PMID 18850735]; MRPL11 (IntAct/BioGRID) [PMID 21145461]; MRPL15 (BioGRID) [PMID 21145461]; MRPL19 (IntAct) [PMID 21145461]; MRPL43 (IntAct/BioGRID) [PMID 21145461]; MRPL49 (IntAct/BioGRID) [PMID 21145461]; MRPS11 (IntAct/BioGRID) [PMID 21145461]; MRPS15 (IntAct/BioGRID) [PMID 21145461]; MRPS22 (IntAct/BioGRID) [PMID 21145461]; MRPS23 (IntAct/BioGRID) [PMID 21145461]; MRPS25 (IntAct/BioGRID) [PMID 21145461].
COPS5 interacts with MRPS27 (IntAct/BioGRID) [PMID 21145461, 31950832]; MSRA (BioGRID) [PMID 32456285]; MTHFD1L (IntAct/BioGRID) [PMID 21145461]; MTRES1 (IntAct/BioGRID) [PMID 21988832]; MTREX (BioGRID) [PMID 21145461]; MYBBP1A (IntAct/BioGRID) [PMID 21145461]; MYG1 (IntAct/BioGRID) [PMID 18230642, 18624398]; MYH10 (IntAct) [PMID 18850735]; MYH9 (IntAct/BioGRID) [PMID 18850735, 35831314]; MYLK4 (IntAct/BioGRID) [PMID 21145461]; MYNN (IntAct/BioGRID) [PMID 21145461]; MYO1B (BioGRID) [PMID 31950832]; MYO6 (BioGRID) [PMID 31950832]; MYOZ1 (IntAct/BioGRID) [PMID 21145461]; NAA50 (BioGRID) [PMID 31950832]; NACA (BioGRID) [PMID 31950832]; NAP1L1 (IntAct/BioGRID) [PMID 21145461]; NCBP1 (IntAct/BioGRID) [PMID 21145461, 31950832]; NCKAP1 (BioGRID) [PMID 31950832]; NCKIPSD (IntAct/BioGRID) [PMID 18850735, 35831314]; NCL (IntAct/BioGRID) [PMID 21145461]; NCLN (BioGRID) [PMID 31950832]; NCOA1 (BIND/BioGRID/HPRD) [PMID 10722692, 15604093]; NDUFS2 (BioGRID) [PMID 31950832]; NDUFV1 (IntAct/BioGRID) [PMID 21145461].
COPS5 interacts with NEDD8 (IntAct/DIP/BioGRID) [PMID 16503656, 19615732, 21145461, 25144743, 27029275, 34642328]; NFKB1 (IntAct/BioGRID) [PMID 21145461, 21988832]; NHERF2 (BioGRID) [PMID 33961781]; NKRF (IntAct/BioGRID) [PMID 21145461]; NME2P1 (BioGRID) [PMID 31950832]; NMRAL1 (BioGRID) [PMID 31796584]; NONO (IntAct/BioGRID) [PMID 21145461]; NOP16 (IntAct/BioGRID) [PMID 21145461]; NOP2 (IntAct/BioGRID) [PMID 21145461]; NOP56 (IntAct/BioGRID) [PMID 21145461]; NPM1 (IntAct/BioGRID) [PMID 21145461]; NQO2 (IntAct/BioGRID) [PMID 21145461]; NR4A2 (BIND/BioGRID/HPRD) [PMID 15604093]; NR4A3 (BIND/BioGRID/HPRD) [PMID 15604093]; NRBP1 (BioGRID) [PMID 17052710]; NRDC (BioGRID) [PMID 31950832]; NSUN2 (IntAct/BioGRID) [PMID 21145461]; NT5C2 (BioGRID) [PMID 35831314]; NTRK1 (BioGRID) [PMID 25921289]; NUDT1 (IntAct/BioGRID) [PMID 21145461]; NUDT16L1 (IntAct/BioGRID) [PMID 21145461]; NUFIP2 (IntAct/BioGRID) [PMID 21145461]; NUP155 (IntAct/BioGRID) [PMID 21145461]; NUP42 (IntAct/BioGRID) [PMID 21145461]; NUPR1 (BioGRID) [PMID 16300740].
COPS5 interacts with NXF1 (IntAct/BioGRID) [PMID 21145461]; OLA1 (BioGRID) [PMID 31950832]; OPRM1 (IntAct/BioGRID) [PMID 23840749]; OSBP (BioGRID) [PMID 31950832]; P2RX3 (BIND) [PMID 15604093]; P4HB (BioGRID) [PMID 31950832]; PAAF1 (IntAct) [PMID 19214193]; PABPC1 (IntAct/BioGRID) [PMID 21145461]; PABPC4 (IntAct/BioGRID) [PMID 21145461, 31950832]; PABPN1 (IntAct/BioGRID) [PMID 21145461]; PAFAH1B2 (BioGRID) [PMID 31950832]; PAFAH1B3 (BioGRID) [PMID 31950832]; PALM2AKAP2 (IntAct) [PMID 18850735]; PALS1 (IntAct) [PMID 18850735]; PARP1 (IntAct/BioGRID) [PMID 21145461]; PATJ (IntAct) [PMID 18850735]; PCBD1 (IntAct/BioGRID) [PMID 21145461]; PCBP1 (IntAct/BioGRID) [PMID 21145461]; PCBP2 (IntAct/BioGRID) [PMID 21145461]; PCMT1 (IntAct/BioGRID) [PMID 21145461, 31950832]; PCNP (BioGRID) [PMID 31950832]; PDE12 (IntAct/BioGRID) [PMID 21145461]; PDE6D (IntAct/BioGRID) [PMID 21145461]; PDHA2 (IntAct/BioGRID) [PMID 21145461]; PDIA3 (BioGRID) [PMID 31950832].
COPS5 interacts with PDIA6 (IntAct/BioGRID) [PMID 21145461]; PDLIM5 (BioGRID) [PMID 31950832]; PDLIM7 (BioGRID) [PMID 24078030]; PDXK (IntAct/BioGRID) [PMID 21145461]; PEA15 (BioGRID) [PMID 24710276]; PEBP1 (BioGRID) [PMID 31950832]; PFAS (BioGRID) [PMID 31950832]; PFDN2 (BioGRID) [PMID 31950832]; PFKP (IntAct/BioGRID) [PMID 21145461]; PGAM5 (IntAct/BioGRID) [PMID 21145461]; PGK1 (IntAct/BioGRID) [PMID 21145461]; PGM2 (BioGRID) [PMID 31950832]; PGR (BioGRID) [PMID 10722692]; PGRMC1 (IntAct/BioGRID) [PMID 21145461]; PHAX (BioGRID) [PMID 35831314]; PHB1 (BioGRID) [PMID 31950832]; PHIP (BioGRID) [PMID 29089422]; PHKA2 (BioGRID) [PMID 21145461]; PHRF1 (IntAct/BioGRID) [PMID 21145461]; PIK3C2A (BioGRID) [PMID 31950832]; PITHD1 (BioGRID) [PMID 31950832]; PKM (IntAct/BioGRID) [PMID 21145461]; PLAC8 (IntAct/BioGRID) [PMID 18230642, 18624398]; PLCG1 (BioGRID) [PMID 35831314]; PLD3 (BioGRID) [PMID 31950832].
COPS5 interacts with PLK1 (IntAct/BioGRID) [PMID 21145461]; PLOD1 (IntAct/BioGRID) [PMID 21145461]; POF1B (IntAct/BioGRID) [PMID 21145461]; POLD1 (BioGRID) [PMID 21145461, 31950832]; POLR2A (BioGRID) [PMID 35831314]; POLR2C (IntAct/BioGRID) [PMID 21145461]; POLR2E (IntAct/BioGRID) [PMID 21145461]; POLR2I (BioGRID) [PMID 26344197]; POP1 (IntAct/BioGRID) [PMID 21145461]; PPA1 (BioGRID) [PMID 31950832]; PPARG (BIND/BioGRID/HPRD) [PMID 15604093]; PPIA (IntAct/BioGRID) [PMID 21145461]; PPIL1 (BioGRID) [PMID 31950832]; PPME1 (BioGRID) [PMID 31950832]; PPOX (IntAct/BioGRID) [PMID 18230642, 18624398]; PPP1CC (IntAct/BioGRID) [PMID 21145461, 21382349, 23080069]; PPP1R12A (IntAct/BioGRID) [PMID 18850735, 35831314]; PPP1R15A (IntAct/BioGRID) [PMID 21145461]; PPP4C (BioGRID) [PMID 31950832]; PPP5C (BioGRID) [PMID 31950832]; PRDX1 (IntAct/BioGRID) [PMID 21145461]; PRDX2 (BioGRID) [PMID 21988832]; PRDX3 (IntAct/BioGRID) [PMID 21145461]; PRKD1 (BioGRID) [PMID 12628923]; PRKDC (IntAct/BioGRID) [PMID 21145461].
COPS5 interacts with PRKN (BioGRID) [PMID 35256949]; PRPF19 (IntAct/BioGRID) [PMID 21145461]; PRPF31 (IntAct/BioGRID) [PMID 21145461]; PRPF39 (IntAct/BioGRID) [PMID 21145461]; PRPF4 (IntAct/BioGRID) [PMID 26496610]; PRPF40A (IntAct/BioGRID) [PMID 21145461]; PRPS1L1 (IntAct/BioGRID) [PMID 21145461]; PRPSAP1 (IntAct/BioGRID) [PMID 21145461]; PRPSAP2 (IntAct/BioGRID) [PMID 21145461]; PSMA1 (BioGRID) [PMID 31950832]; PSMA6 (BioGRID) [PMID 16045761]; PSMA7 (IntAct/BioGRID) [PMID 19214193, 21145461]; PSMB6 (BioGRID) [PMID 31950832]; PSMC1 (IntAct) [PMID 19214193]; PSMC2 (IntAct/BioGRID) [PMID 19214193, 31950832]; PSMC3 (IntAct) [PMID 19214193]; PSMC4 (IntAct) [PMID 19214193]; PSMC5 (IntAct/BioGRID) [PMID 19214193, 31950832]; PSMC6 (BioGRID) [PMID 31950832]; PSMD1 (IntAct) [PMID 19214193]; PSMD10 (IntAct) [PMID 19214193]; PSMD11 (IntAct) [PMID 19214193]; PSMD12 (IntAct) [PMID 19214193]; PSMD13 (BioGRID) [PMID 31950832]; PSMD14 (IntAct) [PMID 19214193].
COPS5 interacts with PSMD2 (IntAct) [PMID 19214193]; PSMD3 (IntAct) [PMID 19214193]; PSMD5 (IntAct) [PMID 19214193]; PSMD6 (IntAct) [PMID 19214193]; PSMD7 (IntAct) [PMID 19214193]; PSME4 (IntAct/BioGRID) [PMID 21145461]; PTBP1 (IntAct/BioGRID) [PMID 21145461]; PTGS2 (BioGRID) [PMID 17429597]; PTPMT1 (BioGRID) [PMID 21145461]; PTPN1 (BioGRID) [PMID 31950832]; PUF60 (IntAct/BioGRID) [PMID 21145461]; PWP1 (IntAct/BioGRID) [PMID 21145461]; PYGL (BioGRID) [PMID 31950832]; QDPR (IntAct/BioGRID) [PMID 21145461]; QPCT (IntAct/BioGRID) [PMID 21145461]; RAB11A (BioGRID) [PMID 31950832]; RAB7A (BioGRID) [PMID 31950832]; RACK1 (IntAct/BioGRID) [PMID 18230642, 18624398, 21145461]; RAD1 (BioGRID) [PMID 17583730]; RAD9A (BioGRID) [PMID 17583730]; RAF1 (IntAct/BioGRID) [PMID 26496610]; RAMAC (IntAct/BioGRID) [PMID 21145461]; RANBP9 (BioGRID) [PMID 23926111]; RAP1GDS1 (BioGRID) [PMID 31950832]; RARA (BioGRID) [PMID 21145461].
COPS5 interacts with RBM14 (BioGRID) [PMID 21145461]; RBM3 (IntAct/BioGRID) [PMID 21145461]; RBM39 (IntAct/BioGRID) [PMID 21145461, 35831314]; RBM4 (IntAct/BioGRID) [PMID 21145461]; RBM42 (IntAct/BioGRID) [PMID 21145461]; RBM5 (IntAct/BioGRID) [PMID 21145461]; RBM8A (BioGRID) [PMID 31950832]; RBMXL2 (IntAct/BioGRID) [PMID 21145461]; RBX1 (IntAct/DIP/BioGRID) [PMID 18850735, 19295130, 27029275, 30349055, 35831314]; RCBTB1 (IntAct/BioGRID) [PMID 21145461]; RCC2 (BioGRID) [PMID 31950832]; RCN1 (BioGRID) [PMID 35831314]; RECQL4 (BioGRID) [PMID 29229926]; RELN (IntAct/BioGRID) [PMID 21145461]; RFC2 (IntAct/BioGRID) [PMID 21145461]; RHOBTB1 (IntAct/BioGRID) [PMID 21145461, 31871319]; RHOBTB2 (BioGRID) [PMID 31871319]; RHOT2 (BioGRID) [PMID 31950832]; RNASEH1P1 (BioGRID) [PMID 21145461]; RNF138 (IntAct/BioGRID) [PMID 21145461]; RNF139 (HPRD) [PMID 12032852]; RNF20 (IntAct) [PMID 19214193]; RNH1 (IntAct) [PMID 21145461]; RNMT (IntAct/BioGRID) [PMID 21145461]; RNPS1 (IntAct/BioGRID) [PMID 21145461].
COPS5 interacts with RO60 (BioGRID) [PMID 35831314]; RORA (BIND/BioGRID/HPRD) [PMID 15604093]; RPL10 (IntAct/BioGRID) [PMID 21145461]; RPL10A (IntAct/BioGRID) [PMID 21145461]; RPL10L (IntAct/BioGRID) [PMID 21145461]; RPL10P16 (BioGRID) [PMID 21145461]; RPL11 (IntAct/BioGRID) [PMID 21145461]; RPL12 (IntAct/BioGRID) [PMID 21145461]; RPL13 (IntAct/BioGRID) [PMID 21145461]; RPL13P12 (BioGRID) [PMID 21145461]; RPL14 (IntAct/BioGRID) [PMID 21145461]; RPL15 (IntAct/BioGRID) [PMID 21145461]; RPL17 (BioGRID) [PMID 21145461]; RPL18 (IntAct/BioGRID) [PMID 21145461]; RPL18A (IntAct/BioGRID) [PMID 21145461]; RPL19 (IntAct/BioGRID) [PMID 21145461]; RPL21 (BioGRID) [PMID 21145461]; RPL21P16 (BioGRID) [PMID 21145461]; RPL21P19 (BioGRID) [PMID 21145461]; RPL22 (IntAct/BioGRID) [PMID 21145461]; RPL23 (IntAct/BioGRID) [PMID 21145461]; RPL23A (IntAct/BioGRID) [PMID 21145461]; RPL24 (IntAct/BioGRID) [PMID 21145461]; RPL26L1 (IntAct/BioGRID) [PMID 21145461]; RPL27 (IntAct/BioGRID) [PMID 21145461].
COPS5 interacts with RPL27A (IntAct/BioGRID) [PMID 21145461]; RPL28 (IntAct/BioGRID) [PMID 21145461]; RPL29P30 (BioGRID) [PMID 21145461]; RPL3 (IntAct/BioGRID) [PMID 21145461]; RPL30 (IntAct/BioGRID) [PMID 21145461]; RPL31 (IntAct/BioGRID) [PMID 21145461]; RPL32 (BioGRID) [PMID 21145461]; RPL35 (IntAct/BioGRID) [PMID 21145461]; RPL36AP37 (BioGRID) [PMID 21145461]; RPL37A (IntAct/BioGRID) [PMID 21145461]; RPL38 (IntAct/BioGRID) [PMID 21145461]; RPL4 (IntAct/BioGRID) [PMID 21145461]; RPL5 (IntAct/BioGRID) [PMID 21145461]; RPL6 (IntAct/BioGRID) [PMID 21145461]; RPL7 (BioGRID) [PMID 21145461]; RPL7A (IntAct) [PMID 21145461]; RPL7AP27 (BioGRID) [PMID 21145461]; RPL7AP9 (BioGRID) [PMID 21145461]; RPL7P32 (BioGRID) [PMID 21145461]; RPL8 (IntAct/BioGRID) [PMID 21145461]; RPL9 (IntAct/BioGRID) [PMID 21145461]; RPL9P7 (IntAct/BioGRID) [PMID 21145461]; RPL9P8 (IntAct/BioGRID) [PMID 21145461]; RPLP0 (IntAct/BioGRID) [PMID 21145461, 31950832]; RPLP1 (IntAct/BioGRID) [PMID 21145461].
COPS5 interacts with RPLP2 (IntAct/BioGRID) [PMID 21145461]; RPN1 (IntAct/BioGRID) [PMID 21145461]; RPS10 (IntAct/BioGRID) [PMID 21145461]; RPS11 (IntAct/BioGRID) [PMID 21145461]; RPS13 (IntAct/BioGRID) [PMID 21145461]; RPS14 (IntAct/BioGRID) [PMID 21145461]; RPS15 (IntAct/BioGRID) [PMID 21145461]; RPS15A (IntAct/BioGRID) [PMID 21145461]; RPS16 (IntAct/BioGRID) [PMID 21145461]; RPS17 (IntAct/BioGRID) [PMID 21145461]; RPS18 (BioGRID) [PMID 21145461]; RPS19 (IntAct/BioGRID) [PMID 21145461, 35831314]; RPS2 (IntAct/BioGRID) [PMID 21145461]; RPS20 (IntAct/BioGRID) [PMID 21145461]; RPS21 (IntAct/BioGRID) [PMID 21145461]; RPS23 (IntAct/BioGRID) [PMID 21145461]; RPS24 (IntAct/BioGRID) [PMID 21145461]; RPS25 (IntAct/BioGRID) [PMID 21145461]; RPS26P54 (BioGRID) [PMID 21145461]; RPS27 (IntAct/BioGRID) [PMID 21145461]; RPS3 (IntAct/BioGRID) [PMID 21145461]; RPS3A (IntAct/BioGRID) [PMID 21145461, 35831314]; RPS4X (IntAct/BioGRID) [PMID 21145461]; RPS6 (IntAct/BioGRID) [PMID 21145461]; RPS6KA3 (BioGRID) [PMID 31950832].
COPS5 interacts with RPS7 (IntAct/BioGRID) [PMID 21145461]; RPS8 (IntAct/BioGRID) [PMID 21145461]; RPS9 (IntAct/BioGRID) [PMID 21145461]; RPSA (BioGRID) [PMID 21145461]; RPSAP15 (BioGRID) [PMID 21145461]; RPSAP55 (BioGRID) [PMID 21145461]; RRM1 (IntAct/BioGRID) [PMID 21145461]; RRP12 (IntAct/BioGRID) [PMID 21145461]; RRP15 (IntAct/BioGRID) [PMID 21145461]; RSL1D1 (IntAct/BioGRID) [PMID 21145461]; RTCB (IntAct/BioGRID) [PMID 21145461, 31950832]; RTRAF (IntAct/BioGRID) [PMID 21145461]; RUVBL1 (IntAct/BioGRID) [PMID 21145461]; S100A2 (BioGRID) [PMID 33961781]; S100A7 (BIND/BioGRID/HPRD) [PMID 12702588, 15994944, 30203426]; S100A8 (IntAct/BioGRID) [PMID 21145461]; S100A9 (IntAct/BioGRID) [PMID 21145461]; SACM1L (BioGRID) [PMID 31950832]; SAFB2 (IntAct/BioGRID) [PMID 21145461]; SAMM50 (BioGRID) [PMID 21145461]; SAP130 (BioGRID) [PMID 18173839]; SARS1 (BioGRID) [PMID 31950832]; SART3 (BioGRID) [PMID 22863883]; SBDS (BioGRID) [PMID 31950832]; SDHA (IntAct/BioGRID) [PMID 21145461].
COPS5 interacts with SDHB (IntAct/BioGRID) [PMID 21145461]; SEC22B (BioGRID) [PMID 31950832]; SEC61B (BioGRID) [PMID 31950832]; SEH1L (IntAct/BioGRID) [PMID 21145461]; SENP6 (IntAct/BioGRID) [PMID 21145461]; SEPTIN9 (BioGRID) [PMID 31950832]; SERPINB3 (IntAct/BioGRID) [PMID 21145461]; SERPINB4 (IntAct/BioGRID) [PMID 21145461]; SF3A3 (IntAct/BioGRID) [PMID 21145461]; SF3B1 (IntAct/BioGRID) [PMID 21145461]; SF3B2 (BioGRID) [PMID 31950832]; SF3B3 (IntAct/BioGRID) [PMID 21145461]; SF3B4 (IntAct/BioGRID) [PMID 21145461]; SFN (BioGRID) [PMID 29226323]; SFPQ (IntAct/BioGRID) [PMID 21145461]; SHANK3 (BioGRID) [PMID 21988832]; SHISA5 (IntAct/BioGRID) [PMID 18230642, 18624398]; SHKBP1 (IntAct/BioGRID) [PMID 21145461]; SIAH1 (BioGRID) [PMID 24882689]; SIN3A (BioGRID) [PMID 35831314]; SIRT7 (BioGRID) [PMID 28886238]; SKIC8 (IntAct/BioGRID) [PMID 21145461]; SKP1 (IntAct/BioGRID) [PMID 21145461, 31950832]; SKP2 (IntAct/BioGRID) [PMID 19615732, 21145461, 34237211]; SLAMF1 (BioGRID) [PMID 21145461].
COPS5 interacts with SLC25A3 (IntAct/BioGRID) [PMID 21145461]; SLC25A4 (IntAct/BioGRID) [PMID 21145461]; SLC25A5 (IntAct/BioGRID) [PMID 21145461]; SLC25A6 (IntAct/BioGRID) [PMID 21145461]; SLC29A1 (BioGRID) [PMID 31950832]; SLC30A9 (BioGRID) [PMID 26186194]; SLC3A2 (BioGRID) [PMID 31950832]; SLFN12L (IntAct/BioGRID) [PMID 21145461]; SLK (BioGRID) [PMID 31950832]; SMAD2 (IntAct/BioGRID/HPRD) [PMID 15231748]; SMAD4 (IntAct/BioGRID/HPRD) [PMID 11818334, 14993265, 17583730, 24078030, 27060206]; SMAD5 (BioGRID) [PMID 17133595]; SMAD7 (IntAct/BioGRID) [PMID 14993265]; SMARCA4 (IntAct/BioGRID) [PMID 21145461]; SMARCA5 (BioGRID) [PMID 35831314]; SMARCB1 (IntAct/BioGRID) [PMID 21145461]; SMC3 (IntAct/BioGRID) [PMID 21145461]; SNAI1 (BioGRID) [PMID 29755680]; SNORA7A (BioGRID) [PMID 21145461]; SNRNP200 (IntAct/BioGRID) [PMID 21145461, 35831314]; SNRNP40 (BioGRID) [PMID 35831314]; SNRNP70 (IntAct/BioGRID) [PMID 21145461]; SNRPA (IntAct/BioGRID) [PMID 21145461]; SNRPB (IntAct/BioGRID) [PMID 21145461]; SNRPB2 (BioGRID) [PMID 31950832].
COPS5 interacts with SNRPC (IntAct/BioGRID) [PMID 21145461]; SNRPD1 (BioGRID) [PMID 21145461]; SNRPD2 (IntAct/BioGRID) [PMID 21145461]; SNRPD3 (IntAct/BioGRID) [PMID 21145461]; SNRPE (IntAct/BioGRID) [PMID 21145461]; SNRPF (IntAct/BioGRID) [PMID 21145461]; SNRPG (IntAct/BioGRID) [PMID 21145461]; SNW1 (IntAct) [PMID 20467437]; SNX2 (BioGRID) [PMID 31950832]; SNX9 (IntAct/BioGRID) [PMID 21145461]; SOAT1 (IntAct) [PMID 21145461]; SORL1 (IntAct/BioGRID) [PMID 21145461]; SPART (BioGRID) [PMID 31950832]; SPOP (IntAct/DIP) [PMID 27029275]; SPP1 (BioGRID) [PMID 22779921]; SPTAN1 (IntAct/BioGRID) [PMID 21145461]; SPTBN1 (IntAct/BioGRID) [PMID 21145461]; SREBF2 (IntAct/BioGRID) [PMID 20936779]; SRM (BioGRID) [PMID 31950832]; SRP14 (IntAct/BioGRID) [PMID 21145461]; SRP68 (BioGRID) [PMID 31950832]; SRPK1 (IntAct/BioGRID) [PMID 21145461]; SRPRA (BioGRID) [PMID 31950832]; SRRM2 (IntAct/BioGRID) [PMID 21145461]; SRSF1 (IntAct/BioGRID) [PMID 21145461].
COPS5 interacts with SRSF2 (IntAct/BioGRID) [PMID 21145461]; SRSF3 (IntAct/BioGRID) [PMID 21145461]; SRSF5 (IntAct/BioGRID) [PMID 21145461]; SRSF6 (IntAct/BioGRID) [PMID 21145461]; SRSF7 (IntAct/BioGRID) [PMID 21145461]; SSB (IntAct/BioGRID) [PMID 21145461]; SSBP1 (IntAct/BioGRID) [PMID 21145461]; SSR4 (IntAct/BioGRID) [PMID 21145461]; SSRP1 (IntAct/BioGRID) [PMID 21145461]; ST7 (BIND) [PMID 15604093]; STAMBPL1 (BioGRID) [PMID 35066747]; STAT1 (BioGRID) [PMID 31950832]; STAT3 (BioGRID) [PMID 23911788]; STAU1 (BioGRID) [PMID 31950832]; STAU2 (IntAct/BioGRID) [PMID 21145461]; STK11 (IntAct/BioGRID) [PMID 30710502, 34591612]; STK26 (BioGRID) [PMID 31950832]; STMN1 (BioGRID) [PMID 31950832]; STOM (BioGRID) [PMID 31950832]; STOML2 (IntAct) [PMID 18850735]; STRAP (IntAct/BioGRID) [PMID 21145461, 31950832]; STRBP (IntAct/BioGRID) [PMID 21145461]; STRN3 (BioGRID) [PMID 35831314]; STT3A (BioGRID) [PMID 31950832]; STT3B (BioGRID) [PMID 31950832].
COPS5 interacts with SUGT1 (BioGRID) [PMID 31950832]; SUMO3 (IntAct) [PMID 35914814]; SYNCRIP (IntAct/BioGRID) [PMID 21145461]; SYT2 (BioGRID) [PMID 33961781]; TAF1 (BIND) [PMID 12808131]; TAF15 (IntAct/BioGRID) [PMID 21145461]; TBC1D15 (BioGRID) [PMID 31950832]; TBL2 (IntAct/BioGRID) [PMID 21145461]; TCAF1 (BioGRID) [PMID 31950832]; TCP1 (IntAct/BioGRID) [PMID 21145461]; TENT5C (BioGRID) [PMID 32963011]; TFAM (IntAct/BioGRID) [PMID 21145461]; TFG (IntAct/BioGRID) [PMID 21145461]; TFRC (BioGRID) [PMID 31950832]; TIA1 (IntAct/BioGRID) [PMID 21145461]; TIAL1 (IntAct/BioGRID) [PMID 21145461]; TINAGL1 (BioGRID) [PMID 21145461]; TMC1 (IntAct/BioGRID) [PMID 21145461]; TMEM18 (BioGRID) [PMID 21145461]; TMOD1 (IntAct) [PMID 18850735]; TNPO1 (BioGRID) [PMID 35831314]; TNPO2 (BioGRID) [PMID 31950832, 35831314]; TNRC6B (IntAct/BioGRID) [PMID 21145461]; TOP1 (IntAct/BioGRID) [PMID 21145461]; TOP2A (BioGRID) [PMID 15126503, 21254166].
COPS5 interacts with TOR1AIP2 (IntAct/BioGRID) [PMID 19615732, 21145461, 37689310]; TP53 (BioGRID/HPRD) [PMID 11285227, 16624822, 16936264, 17879958, 24725084, 28539160 and 1 more]; TP53BP1 (BioGRID) [PMID 16187115]; TPD52L2 (IntAct/BioGRID) [PMID 26186194, 28514442, 33961781]; TPM4 (BioGRID) [PMID 31950832]; TRA2A (IntAct/BioGRID) [PMID 21145461]; TRA2B (IntAct/BioGRID) [PMID 21145461]; TRAF2 (BioGRID) [PMID 16936264]; TRIM28 (IntAct/BioGRID) [PMID 21145461]; TRIM67 (BioGRID) [PMID 36215168]; TRIP6 (BioGRID) [PMID 26344197]; TRMT1L (IntAct/BioGRID) [PMID 21145461]; TRMT61A (IntAct/BioGRID) [PMID 21145461]; TRPC4AP (IntAct/BioGRID) [PMID 21145461, 31950832, 37689310]; TSR1 (BioGRID) [PMID 35831314]; TTBK2 (IntAct/BioGRID) [PMID 21145461]; TTC27 (BioGRID) [PMID 31950832]; TTC3 (IntAct) [PMID 35914814]; TTC5 (BioGRID) [PMID 21145461]; TTN (IntAct/BioGRID) [PMID 21145461]; TUBA1B (BioGRID) [PMID 35831314]; TUBA1C (IntAct/BioGRID) [PMID 21145461]; TUBA4A (IntAct/BioGRID) [PMID 21145461]; TUBB (IntAct/BioGRID) [PMID 21145461, 35831314]; TUBB1 (IntAct/BioGRID) [PMID 21145461].
COPS5 interacts with TUBB3 (BioGRID) [PMID 35831314]; TUBB4B (IntAct/BioGRID) [PMID 21145461, 35831314]; TUBB8 (BioGRID) [PMID 35831314]; TUBGCP2 (BioGRID) [PMID 31950832]; TUFM (IntAct/BioGRID) [PMID 21145461]; TULP3 (BioGRID) [PMID 33187986]; TUT4 (IntAct/BioGRID) [PMID 21145461]; TWF1 (BioGRID) [PMID 31950832]; TXN (IntAct/BioGRID/HPRD) [PMID 15480426, 21145461, 28270496]; TXNIP (BioGRID) [PMID 18202760]; TXNRD1 (BioGRID) [PMID 31950832]; TYK2 (BioGRID) [PMID 24043623]; TYRO3 (IntAct/BioGRID) [PMID 21145461]; U2AF2 (IntAct/BioGRID) [PMID 21145461]; U2SURP (IntAct/BioGRID) [PMID 21145461]; UBA1 (IntAct/BioGRID) [PMID 21145461]; UBA2 (BioGRID) [PMID 31950832]; UBAP2L (IntAct/BioGRID) [PMID 21145461]; UBC (IntAct/BioGRID) [PMID 19214193, 21145461]; UBE2C (BioGRID) [PMID 31950832]; UBE2H (IntAct) [PMID 19549727]; UBE2I (IntAct) [PMID 20936779]; UBE2M (IntAct/BioGRID) [PMID 28514442, 28581483, 33961781]; UBE3A (BioGRID) [PMID 31950832]; UBE4A (BioGRID) [PMID 31950832].
COPS5 interacts with UBR4 (BioGRID) [PMID 35831314]; UCHL1 (IntAct/BioGRID/HPRD) [PMID 12082530]; UCHL3 (IntAct/BioGRID) [PMID 19615732, 28583475]; UNC80 (IntAct/BioGRID) [PMID 21145461]; UPF1 (IntAct/BioGRID) [PMID 21145461, 26344197]; UPF3B (IntAct/BioGRID) [PMID 21145461]; UQCRFS1 (BioGRID) [PMID 31950832]; UROS (IntAct/BioGRID) [PMID 21145461]; USO1 (BioGRID) [PMID 31950832]; USP14 (IntAct/BioGRID) [PMID 18230642, 18624398, 31950832]; USP15 (IntAct/BioGRID) [PMID 21145461]; USP24 (BioGRID) [PMID 31950832]; USP5 (BioGRID) [PMID 31950832]; USP7 (IntAct/BioGRID) [PMID 21145461, 31950832]; USP9X (BioGRID) [PMID 35831314]; USP9Y (IntAct) [PMID 19214193]; VARS1 (BioGRID) [PMID 35831314]; VAT1 (BioGRID) [PMID 31950832]; VCP (IntAct/BioGRID) [PMID 19826004, 21145461]; VHL (IntAct/BioGRID) [PMID 12032852, 15082527]; VIM (IntAct/BioGRID) [PMID 21145461]; VIRMA (BioGRID) [PMID 29507755]; VPS45 (BioGRID) [PMID 31950832]; VTN (IntAct/BioGRID) [PMID 18230642, 18624398]; WDR4 (IntAct) [PMID 35914814].
COPS5 interacts with WDR5 (IntAct/BioGRID) [PMID 21145461]; WDR6 (IntAct/BioGRID) [PMID 18850735, 35831314]; WDTC1 (BioGRID) [PMID 37689310]; WIPI2 (IntAct/BioGRID) [PMID 21145461]; WNK1 (IntAct/BioGRID) [PMID 20936779]; WNK4 (BioGRID) [PMID 34878901]; XRCC6 (IntAct/BioGRID) [PMID 21145461]; XRN2 (IntAct/BioGRID) [PMID 21145461]; YAE1 (IntAct/BioGRID) [PMID 21145461]; YBX1 (IntAct/BioGRID) [PMID 21145461]; YBX3 (IntAct/BioGRID) [PMID 21145461]; YPEL5 (BioGRID) [PMID 20580816]; YTHDC2 (IntAct/BioGRID) [PMID 21145461, 31950832]; YTHDF2 (BioGRID) [PMID 31950832]; YWHAG (IntAct/BioGRID) [PMID 20936779]; YWHAZ (IntAct/BioGRID) [PMID 20936779, 21145461]; ZC3HAV1 (IntAct/BioGRID) [PMID 21145461]; ZC3HAV1L (BioGRID) [PMID 31950832]; ZEB1 (BioGRID) [PMID 28479251]; ZFR (IntAct/BioGRID) [PMID 21145461]; ZNF185 (IntAct/BioGRID) [PMID 21145461]; ZNF302 (IntAct/BioGRID) [PMID 21145461]; ZNF443 (BioGRID) [PMID 21145461]; ZNF554 (IntAct/BioGRID) [PMID 21145461]; ZRANB1 (BioGRID) [PMID 35944360].
COPS5 interacts with ZYG11B (IntAct/BioGRID) [PMID 21145461].
COPS5 is affected by zinc(2+) (IntAct) [PMID 14681455].
COPS5 is in a complex with COPS2 (IntAct/CORUM) [PMID 9535219, 11285227, 12732143, 14681455]; COPS3 (IntAct/CORUM) [PMID 9535219, 11285227, 12732143, 14681455]; COPS4 (IntAct/CORUM) [PMID 9535219, 11285227, 12732143, 14681455]; COPS6 (IntAct/CORUM) [PMID 9535219, 11285227, 12732143, 14681455]; COPS7A (IntAct/CORUM) [PMID 9535219, 11285227, 12732143, 14681455]; COPS7B (IntAct) [PMID 14681455]; COPS8 (IntAct/CORUM) [PMID 9535219, 11285227, 12732143, 14681455]; CUL4A (CORUM) [PMID 12732143]; DDB1 (CORUM) [PMID 12732143]; DDB2 (CORUM) [PMID 12732143]; ERCC8 (CORUM) [PMID 12732143]; GPS1 (IntAct/CORUM) [PMID 9535219, 11285227, 12732143, 14681455]; POLR2A (CORUM) [PMID 12732143]; RBX1 (CORUM) [PMID 12732143]; TP53 (CORUM) [PMID 11285227].